Gene set: TG(22:5(4Z,7Z,10Z,13Z,16Z)/20:1(11Z)/22:5(7Z,10Z,13Z,16Z,19Z))
Species: Homo sapiens
Database: Harmonizome dataset HMDB Metabolites of Enzymes
Link: http://www.hmdb.ca/metabolites/HMDB55002
Set type: metabolite
Association: protein-metabolite associations by manual literature curation
Measurement: association by literature curation

Genes (34):
DGAT2, PLB1, CES1, MOGAT3, MTTP, LIPC, CETP, MGLL, APOA5, MOGAT1, MOGAT2, LPL, CPT1A, CD36, LIPA, APOE, CEL, CPT1B, DGAT1, CPT2, SLC27A1, APOC3, LIPE, APOA1, APOA4,
PNLIPRP2, P4HB, PNPLA4, PNLIPRP1, PNPLA3, APOB, PNLIP, LIPG, LIPF
